NME5 (Homo sapiens): relations recorded in MSigDB transcription factor motif sets

NME5 has its expression controlled by MEF2A; RFX1; TBP.